MTF2 (metal response element binding transcription factor 2)
Homo sapiens, ChEA3 tissue library, hematopoietic

Content: genes co-expressed with the factor in samples of this tissue

Co-expressed genes (300):
SCGB1D5P, KLC4, ZFP64, SWAP70, AC007559.1, WDR25, SNX17, SLC22A10, PRUNE1, PRDX3P4, RP11-98L12.2, CTSF, COX6B1P5, MAD2L1BP, H3P38, PREP, BNIPL, TM7SF3, RP1-253B10.2, HAGH, BKGD, UFL1, FBXO45, RP11-330M2.3, RP11-247I13.6,
TMBIM4, DISP1, SEPTIN2, MRPL15P1, CLEC5A, AC006461.2, RP11-64D22.1, GLIPR1, FBLL1, ABC7-42404400C24.1, INMT, PPP5C, UBE2L2, CXXC1, NRDC, RP11-175I17.6, NIPAL3, HMGB2P1, PTH2R, MEMO1, RPL29P22, RPL23AP86, GPR146, SLMAP, MTFR2,
RBM33, RBBP8, ZNF443, RP11-84O12.2, LPGAT1, BCAP29, RP11-458F8.3, ABCF2P1, SYS1, TIMM9P2, GTPBP3, TIMM17A, CLEC12B, RP11-756A22.7, RPL21P66, RP5-988G15.1, RP4-800G7.2, SKIC3, HNRNPA1P46, NPM1P11, RP11-574K11.27, TSNARE1, NDUFV2, NAPB, RP3-342P20.2,
TENT5A, ZNF970P, MTNAP1, ADISSP, PDE6B, CLK2P1, RP11-114H7.1, ALDH6A1, HSDL2, RP11-384A12.1, HMGB3P1, VANGL1, ZBED11, BEND6, CTC-459F4.6, ZBTB8A, ERGIC2, TNNT2, CTD-2342I9.1, NDUFV2P1, NIP7, TERF2, PRPF40A, PRKD3, RRP1B,
RNF125, TSC22D2, ZNF444, NPM1P2, MBD4, RPL29P30, RP1-22N22.1, RPL18AP16, SNTG1, TOP6BL, SNAI3, RP11-23E10.4, RPL19P13, NPM1P4, ZBTB43, RP11-151H2.3, RAB33B, RP11-367H5.8, GAPDHP23, AC091492.2, CHMP1B, SRPK3, COQ2, UTP6, CAP1P2,
RINL, NPHP1, RPSAP11, EEF1A1P28, RPS3AP40, ADAMTSL5, TRAPPC2, MRPL34, HSPA8P7, KCNC2, FICD, AOX3P, HNRNPA1P10, ATP5F1A, RPL23AP53, RPP14, RP1-249H1.3, TNNI1, ZNF827, RP4-604A21.1, MED28, AC073657.1, LBR, MEMO1P1, RP11-1110J8.1,
ZNF585B, RAB19, RPS3AP5, HNRNPA1P13, RP4-641G12.3, NPIPP1, MANBA, PJA1, HNRNPA1P38, RPS4XP17, GTF2H3, LDAF1, WBP2NL, EPHA1, RPL5P28, SLC13A3, HTR7P1, EEF1A1P19, UPK3BL1, RP11-401E9.3, FARP2, TMEM263, LETM1, SEC31A, FBLN5,
PTPN18, CTB-88F18.3, RPL23AP25, PDPN, E2F7, ADORA2A, MON1A, RP11-10D7.5, VSNL1, PSKH1, SORBS2, TRMT10B, KRABD5, UBXN1, ZRSR2, EEF1A1P11, C4orf17, RPS3AP26, AC007347.1, ATP8B3, COX6B1P4, RPS3AP6, ZNF114, IP6K2, SS18,
CTD-2666L21.3, RP11-192C21.1, ZNF74, RPSAP53, RPL15P3, GPHRA, RP11-467J12.4, IMPACT, AKR1D1, WFDC1, CYB5R3, ACTG1P23, MAPK1IP1L, CSPG4P11, TIMM13, ASS1P2, AKR7A3, USP14, EEF1A1P14, NPM1P43, SMARCC1, RP11-389O22.5, CTD-2036J7.1, RP4-728D4.3, OSGEP,
CHMP2B, EXOC8, FOCAD, PRIM2, NPM1P23, ADNP, ATP1B4, RPS2P7, USP38, CTRC, RPL23P11, PIPOX, AC013474.4, TSR2, CENPP, KRT26, PLA2G3, ERG28, RPSAP17, WNK4, TCERG1L, MYT1L, SLC28A2, TM7SF2, TLE4,
HMGN2P7, WSCD1, PGGT1B, RP11-50D9.1, THRAP3P1, GUCY2GP, RP11-550F7.1, RP11-446E9.1, TCF7L1, FUT2, PRELP, CYP2AB1P, RPL17P22, EEF1A1P6, TMEM68, GOLIM4, RP11-392E22.9, AP000797.1, CTA-85E5.6, CYP17A1, UBA52P5, AC079250.1, CHMP4C, PPP1R11, CTC-451P13.1,
RP11-632C17__A.1, AC010468.1, PLA2G4D, SH3YL1, SFT2D3, DHFRP1, ADTRP, RP11-386D6.3, CHPT1, PRSS27, DNMT3A, ATP6V1B2, CHRNB4, SLC29A4, CORIN, ZNF532, PSMC6, MCMDC2, TIMELESS, JAGN1, VRK1, AC090453.1, HOXB6, MYH7B, ZG16
